Organism: Rattus norvegicus
Source: Gene Ontology annotations
Aspect: biological process
Evidence codes: ISO sequence orthology; ISS sequence or structural similarity

Shown not to apply (1):
- Pdgfa (platelet derived growth factor subunit A): involved in, ISS; ISO

Further genes annotated to more specific terms (14):
- Bmp4 (bone morphogenetic protein 4)
- Bmp7 (bone morphogenetic protein 7)
- C3 (complement C3)
- C3ar1 (complement C3a receptor 1)
- Cflar (CASP8 and FADD-like apoptosis regulator)
- Egr1 (early growth response 1)
- Ifng (interferon gamma)
- Il6r (interleukin 6 receptor)
- Itgb3 (integrin subunit beta 3)
- Mir125a (microRNA 125a)
- Pdgfb (platelet derived growth factor subunit B)
- Pdgfd (platelet derived growth factor D)
- Serpinb7 (serpin family B member 7)
- Wt1 (WT1 transcription factor)

GO term: regulation of glomerular mesangial cell proliferation
Any process that modulates the frequency, rate or extent of glomerular mesangial cell proliferation.
Identifier: GO:0072124
Parent terms: is a regulation of cell population proliferation
Regulates: regulates glomerular mesangial cell proliferation
Child terms with annotated genes: negative regulation of glomerular mesangial cell proliferation (5); positive regulation of glomerular mesangial cell proliferation (9); regulation of metanephric glomerular mesangial cell proliferation (2)
